# RAPGEF1

Organism: Homo sapiens
Source: miEAA, miRTarBase mature

microRNAs (79):
hsa-miR-877-3p hsa-miR-1255b-5p hsa-miR-4644 hsa-miR-4763-5p hsa-miR-6805-5p hsa-miR-4685-3p hsa-miR-95-5p hsa-miR-375-3p hsa-miR-339-5p hsa-miR-6894-3p hsa-miR-6809-5p hsa-miR-329-3p hsa-miR-4747-5p hsa-miR-4270 hsa-miR-185-5p hsa-miR-4722-3p hsa-miR-766-3p hsa-miR-4475 hsa-miR-6846-5p hsa-miR-4709-3p hsa-miR-211-3p hsa-miR-3646 hsa-miR-508-5p hsa-miR-9500 hsa-miR-6849-3p
hsa-miR-6829-5p hsa-miR-6791-3p hsa-miR-8485 hsa-miR-25-3p hsa-miR-550b-3p hsa-miR-365b-5p hsa-miR-6829-3p hsa-miR-3145-5p hsa-miR-541-5p hsa-miR-4441 hsa-miR-362-3p hsa-miR-4306 hsa-miR-1255a hsa-miR-3175 hsa-miR-203a-3p hsa-miR-432-3p hsa-miR-6510-5p hsa-miR-6864-5p hsa-miR-8085 hsa-miR-942-5p hsa-miR-6848-5p hsa-miR-6830-5p hsa-miR-27b-3p hsa-miR-506-5p hsa-miR-3202
hsa-miR-6798-5p hsa-miR-6720-5p hsa-miR-5692a hsa-miR-3179 hsa-miR-365a-5p hsa-miR-4452 hsa-miR-3127-5p hsa-miR-6736-3p hsa-miR-4287 hsa-miR-3941 hsa-miR-6817-5p hsa-miR-6512-3p hsa-miR-6754-5p hsa-miR-603 hsa-miR-615-3p hsa-miR-6731-5p hsa-miR-185-3p hsa-miR-483-3p hsa-miR-561-5p hsa-miR-6882-3p hsa-miR-6744-5p hsa-miR-6727-3p hsa-miR-6881-3p hsa-miR-5193 hsa-miR-7515
hsa-miR-5196-5p hsa-miR-193b-3p hsa-miR-6787-3p hsa-miR-4769-3p
